Organism: Rattus norvegicus
Source: miEAA, GO Annotations indirect mature

microRNAs (19):
- rno-miR-29a-3p
- rno-miR-133b-3p
- rno-miR-144-3p
- rno-miR-103-3p
- rno-miR-29b-3p
- rno-miR-30c-5p
- rno-miR-19b-3p
- rno-miR-199a-5p
- rno-miR-181c-5p
- rno-miR-192-5p
- rno-miR-26b-5p
- rno-miR-101a-3p
- rno-miR-344b-1-3p
- rno-miR-212-3p
- rno-miR-132-3p
- rno-miR-107-3p
- rno-miR-29c-3p
- rno-miR-27a-3p
- rno-miR-133a-3p

microRNA set: response to fatty acid (GO:0070542)
